Organism: Gallus gallus
Source: Gene Ontology annotations
Aspect: biological process
Evidence codes: IBA biological aspect of ancestor; IEA electronic annotation; IMP mutant phenotype; ISS sequence or structural similarity; NAS non-traceable author statement

Genes annotated directly (4):
- MYLPF: involved in, NAS PMID:11287639; IMP PMID:15256600
- CACNA1S (calcium voltage-gated channel subunit alpha1 S): involved in, IEA; ISS
- MYH11: involved in, NAS PMID:11287639
- MYL6: involved in, NAS PMID:11287639

Genes annotated directly: involved in, IBA (11):
LMOD1, LMOD2, LMOD3, MYH1B, MYH1C, MYH1F, P13538, TMOD1, TMOD2, TPM2, TPM4

Genes annotated directly: involved in, IEA (9):
A0A8V0ZUU8 CALD1 CLCN1 GLRA1 KCND2 KCNIP2 MYH7 MYL1 MYL4

Complexes and other annotated entities (1):
- Myosin class II complex, MYH11-MYL6-MYL11 variant: involved in, NAS PMID:11287639

Further genes annotated to more specific terms (62):
A0A8V1A1B4, ANK2, ATP1B1, CACNA1C, CACNA1D, CACNA2D1, CACNB2, CASQ2, CHRNA1, CHRND, CHRNG, CSRP3, DLG1, DMD, EDN2, EDN3, EDNRB, GPD1L, GRK2, GSN, HTR1D, HTR2B, HTR7L, KCNE1, KCNE2,
KCNE3, KCNE4, KCNE5, KCNH2, KCNJ2, KCNJ5, KCNJ8, KCNQ1, LOC107050760, MB, MLN, MYL2, MYL3, MYLK, MYLK2, NMU, P02610, PKP2, ROCK2, RYR2, RYR3, SCN4B, SNTA1, STAC, SULF1,
SULF2, SYNM, TCAP, TNNC1, TNNC2, TNNI2, TNNI3, TNNT2, TNNT3, TPCN2, TPM1, VPS54

GO term: muscle contraction
A process in which force is generated within muscle tissue, resulting in a change in muscle geometry. Force generation involves a chemo-mechanical energy conversion step that is carried out by the actin/myosin complex activity, which generates force through ATP hydrolysis.
Identifier: GO:0006936
Parent terms: is a muscle system process
Child terms with annotated genes: smooth muscle contraction (14); striated muscle contraction (53); muscle filament sliding (2)
